# NFYA (nuclear transcription factor Y subunit alpha) (part 5 of 9)

Organism: Homo sapiens
Source: GTRD 20.06
Method: at least one ChIP-seq meta-cluster of the factor in the promoter, -1000 to +100 bp from the transcription start site

Bound genes, continued:
AGMAT, STXBP6, ENSG00000235338, PDZD7, AKAP9, CC2D2B, AC135050.5, AC023078.1, ARHGAP8, USP51, ENSG00000227702, RNU6-92P, RASSF6, PLEKHD1, FAM149B1, ENSG00000174977, ACAP1, PRR14, ENSG00000255073, LOC105372321, AC139493.2, AL512408.1, CAPN14, ENSG00000272346, CCDC136,
FMC1, PLEKHG6, THUMPD3, USP13, RAC2, CARHSP1-DT, ACR, ANKS1B, CAMKMT, KLHDC9, CLEC11A, GTF3C2, MRPS30-DT, SLC16A10, AC022784.3, AC022509.3, LRR1, RPRD1B, CACNA1A, DSCAML1, F7, GLUD2, FKBP2, NOC2L, PRPF6,
ACOT4, ANAPC1, CYBRD1, ENSG00000267827, ENSG00000234658, IFFO1, DRD2, ENSG00000251467, ENSG00000236255, GMFB, CLK2, AL162274.2, C1orf210, MCEE, AC073389.1, CLCN3, PYCARD, ATG2A, CDK11B, TCF4, PORCN-DT, TAS2R7, MCMBP, ENSG00000220412, KCNH2,
AL161772.1, ENSG00000225008, LINC02733, SNHG8, LOC100533852, DBNDD1, EIF1B, COA6, PAWR, AC068389.2, CACNA1B, ZBED11, MIR1225, WIPI2, RHOBTB2-AS1, MAK, LIME1, ENSG00000223962, ALDH3A1, ENSG00000234928, ZNF740, TPRG1L, NLGN2, PHLPP1, RNASE4,
RN7SL684P, WDR72, RIPOR1, CHMP4A, TM6SF1, IRX3, NOP53, WDR90, AC096649.1, ENSG00000224043, ENSG00000275406, PNLDC1, ENSG00000269681, ENSG00000270504, LRRC37A3, AC126175.2, CBFA2T3, RN7SKP223, RAB28, F10, SMUG1, DCBLD2, ZNF490, STX12, GNPAT,
KIAA1328, ENSG00000280033, ENSG00000233975, GASK1B, HELB, RNU6-951P, LOC124903523, ENSG00000150526, ENSG00000269749, ENSG00000233684, CCDC127, ZNF408, AL133297.1, DCAF1, IGLC5, HNF4A, ZNF304, ENSG00000229668, ORAI1, NMT2, DAPK2, RNF214, TBC1D8-AS1, ENSG00000241318, AL355810.1,
BLOC1S3, MIR129-2, ENSG00000233008, RNA5SP23, ENSG00000280530, SENP2, KIAA1614, MPZL2, KRTAP29-1, STOM, TRNT1, AC127002.2, ENSG00000272384, MNX1-AS2, SEPTIN8, MIR4425, DRC9, CMPK2, NPAS4, LINC01844, CCDC91, CACNB1, ADORA1, LOC101927609, AL358613.2,
SCIRT, ABCA2, PLA2G4B, HSPB9, SPA17, FAP, CDC25B, ENSG00000282381, NSRP1, ENSG00000278952, ENSG00000270532, MSTO1, DET1, AC012363.1, ENSG00000279617, BCAP31, ADCY1, ENSG00000267559, TMEM72, SAA1, MIR4672, LINC01148, LRRC3B, FILIP1L, COL2A1,
TUBB2A, RTP4, ENSG00000279504, EEF2, MIP, SLC25A1, C1orf198, ADAMTS16, RNU6-742P, CD164, ENSG00000226944, AC093249.2, ENSG00000249013, COL25A1-DT, CFAP92, LINC02166, LOC283683, ENSG00000233951, FAM53B, FOXC1, PSME2P5, MRPL49, AP001486.2, RBM25, SLC4A10,
IQSEC3P3, HSPBP1, TMEM220-AS1, TLR1, ENSG00000259657, SMIM11P2, ENSG00000217643, ENSG00000253799, CCDC154, ENSG00000222439, LOXL1-AS1, FTCD-AS1, NFYB, AC005008.2, TIMM8B, YARS1, KCNN4, ENSG00000196301, NSUN5, NDUFB4P8, RGS20, MAFG, TCF15, ENSG00000198454, AC022706.1,
ENSG00000233133, ENSG00000213630, FAM225A, ZNF609, PLEKHA3, ELOVL3, BMP4, JARID2, ITPRIP, CORO6, QRICH2, PAQR8, ENSG00000280326, RPS12P9, AL592494.2, RNU6-1209P, PRKAR2B, METTL14-DT, PTRHD1, AC254629.1, LINC02674, RPS6KA3, ERCC8, ZIC2, SH3PXD2A,
B4GALNT3, FAM135B, COPB2, L3MBTL1, ENSG00000279713, NPIPB2, NOP2, FAM81A, RUSC1-AS1, SRFBP1, CAPN1-AS1, IGHJ2, KIF3A, NPY6R, PISD, GAK, PHF3, SARS1, NTNG2, RPGR, MSRB1, NAPA, SPEF2, AC116609.2, PPP2R5D,
AC097639.1, AKAIN1, ZNF160, RBP1, AL365181.1, ABCC3, AC083841.2, FNDC11, ZNF587B, SIRT1, MCUR1, SERPINB6, MAP3K6, ARSK, KLF2P2, ENSG00000248117, ZNF295-AS1, ZNF430, RN7SL130P, NDUFV1, ENSG00000243024, GRIK4, LY75, ERVMER34-1, ENSG00000267335,
RDXP1, SLC35C1, TMEM14C, ENSG00000151611, MMP17, SRXN1, ENSG00000260608, KMT2D, SYT9-AS1, MST1, BOLA3, ENSG00000253785, ENSG00000272259, CDCP2, ENSG00000254151, MLLT1, AC098934.4, ENSG00000242953, COPS7A, RPRML, ECHDC3, DUOX1, ENSG00000230021, GOSR2, AC008667.4,
CCNL1, HPS3, FBN3, AL161421.1, MIR5189, AC006960.2, SLC27A4, MIR5091, NR5A1, CWF19L2, CLTCL1, TSR1, ENSG00000230457, PRIMA1, BTN3A3, MSL2, SLC39A1, PKP4-AS1, H3C7, RFTN1, POLR2M, SLC41A1, PRDX6, RIDA, LOC107985222,
UBE2E3, CTNNA2, TFPT, GTSF1, FADD, TRAPPC2, SRRD, TSSK6, GPR82, TSC1, DEXI, NPHP3-ACAD11, EIF2AK2, ZNF783, CASKIN1, PIGG, CPA6, ENSG00000254454, ENSG00000259246, SMDT1, SULT6B1, NOP14, SMG6, ENSG00000272562, SAC3D1,
CARMIL2P1, LRPAP1, ENSG00000228350, LOC101928107, LOC284798, TOR1AIP2, SELPLG, PMAIP1, MICOS10, ENSG00000260403, KHDC1-AS1, ARB2A, ZFP28-DT, ENSG00000213247, MIR548C, NFATC2IP, CCAR1, ENSG00000242990, CELA2A, AC048341.2, PEX26, GATA2, ENSG00000267786, RNA5SP207, GNAZ,
ENSG00000250339, MIRLET7E, RUNX2, AC004069.1, ATP8B4, DDX59, MIR5689HG, MRPL51, AC105137.2, DLST, LLGL2, PHTF2, ENSG00000259493, AC124312.5, PGBD5, TMEM147-AS1, ENSG00000219565, ZNF426-DT, ART3, CIC, GCNA, LINC01126, ENSG00000163156, REL-DT, CCDC181,
ODR4, AC107909.1, CERS5, MIR3189, CIART, DNAJC22, RPL5P30, SFXN2, ENSG00000254150, ASPNAT, FYN, ENSG00000152926, BCL7C, IFI16, ENSG00000258504, ZNF670, ZNF471, TRIM33, FOXJ3, AL355001.2, ATP6V1G2, GPIHBP1, TUBG2, RNF32-AS1, SIPA1L1,
GPX4, PTDSS2, LINC00904, ZNF710, ENSG00000248668, CPTP, XTBD1, TMEM60, PIEZO2, NPTN, GABPA, HOXB-AS1, ZNF2, COX8A, PPM1K, CLPP, ENSG00000279140, OPTN, PIM1, ENSG00000227742, DUBR, KCNC2, THAP8, GLB1L2, DBP,
RN7SKP210, ENSG00000198788, UBR3, RPL13AP16, THADA, INTS6P1, TMEM266, LINC00898, SRSF8, RAD51AP2, SEZ6L, CLIC5, C10orf88B, LMF2, ZNF503-AS2, ENSG00000253496, NAXD-AS1, ENSG00000251396, MIA2-AS1, XRCC6, SUSD6, JRK, KTN1, NORAD, MRPL35,
SPRED2, NEUROG2-AS1, C14orf180, CALML4, FTH1P22, ENSG00000261647, SNCA, PPP5D1P, LOC101927822, MIR4740, AP001625.2, PLCXD2, MIR3124, GPR158, LCIIAR, KRT18P58, TLCD4-RWDD3, NKIRAS1, EPHA5-AS1, NOL11, ENSG00000248884, CHAD, FAM76B, MTND5P10, IGLV3-6,
GLCE, NPBWR2, IPO9, RNU5A-8P, AC139887.1, KDSR, TMOD1, DCTN2, ANKRD17-DT, CCL19, ZSWIM9, PCBD1, CRIP3, ENSG00000277496, SLC8A1, NPR2, PRR15, ZNF667-AS1, ENSG00000280364, AC027290.1, ARHGAP22, MEIKIN, NGFR-AS1, TRHDE, ENSG00000238123,
KANTR, GPR135, MPHOSPH10, GRK5-AS1, TSPYL1, MIR210, CPNE3, ATG9A, SLC39A11, P3H1, AC019254.1, ITGA9, LIX1L, ATAD1, NCOR2, C16orf54, ZNF818P, ENSG00000239432, NHSL1, NARS1, JMJD1C, AL135818.1, TMEM160, TAF11, ENSG00000261130,
DIP2A, CALR3, COPG2, ENSG00000244193, FBXO42, TMEM9, ENSG00000182257, EPHA1-AS1, EIF5B, AHNAK2, CAMK2B, YRDC, CACNA1E, TARS3, QTRT1, BUD13-DT, PPAN, IGLV5-37, GRK7, ENSG00000272933, GOLIM4, EPHA2, MREG, OVOL2, BECN2,
ENSG00000232460, ENSG00000234287, AC022364.1, FBXO5, AC008443.4, ENSG00000233836, SSX2IP, SNORA44, ARL2, HACL2, TIRAP-AS1, LOC124901449, SAXO5, ENSG00000253917, ENSG00000243347, LOC101927588, EPB41L2, ATOSA, ENSG00000267110, IGFBP4, FAM86DP, CCDC15, ZMYM6, LINC01433, TMEM214,
AC007923.1, RAPSN, ARL8A, AC010542.4, ENSG00000268140, PLIN5, BHLHE23, GPX3, LOC124904544, LINC00051, DUT-AS1, EIPR1, ENSG00000225870, ENSG00000225969, RELL1, SPINK2, RXRB, DCAF10, ZFAND6, GLRX3, PPP6R3, AC093496.1, PXYLP1, PPRC1, MAP4K3-DT,
RNU5F-7P, XRN2, NINL, NKX2-6, SNX25P1, EVA1C, ILDR2, EAPP, LINC01780, ENSG00000248092, GNE, AC079684.1, CCDC82, CDK2AP1, CD2BP2, RASSF8-AS1, MS4A14, GATA4, LOC112268270, TMEM230, TMEM256, ENSG00000263809, XPO1, SMARCD3, AC121338.1,
TTC23L, RARS1, ENSG00000271714, TXN2, JAK2, NTHL1, SMPD1, CDC50A, LMBRD1, LPIN3, BRI3BP, AC099684.3, GPATCH2, ENSG00000236894, BMP2K, YY1AP1, OR6C64P, CATSPERD, SALL4P1, SHISAL2B, FLCN, ZC3H12A, ENSG00000250432, HDAC4-AS1, RAD51,
WNT9B, PSMD3, PIK3AP1, MCM9, CAMTA1, FGF20, ENSG00000250299, PJA1, ENAM, BOLA2P3, CAMK2G, TMCO4, INSL6, MLH3, IGHD1-14, PRKCH, CDC42BPB, SNAPIN, SYT12, AC009570.1, NEMP1, MAP2K2, ENSG00000185960, HERC1, GAMT,
NDUFB2, DAZAP2, MFSD6, SLC49A4, RAB5B, RBM45, LINC01494, DRC10, ENSG00000229413, EVI2A, TGFBRAP1, AC013394.1, SNAI3, ENSG00000282728, MPL, ENSG00000234494, DLX2, TSPAN14, VBP1, HIP1R, ENSG00000229367, ANP32E, HPGD, AC011726.3, SREK1IP1,
MIR196A1, GPAT4, RNF20, LINC02722, GRAMD1A, AC007378.1, SLC26A7, Z82244.1, RAP1GAP2, ENSG00000230715, RNA5SP155, ZDHHC20, RARA, RPS2P17, AC125807.2, XRCC4, FAM209A, DAP-DT, AC005288.1, NIT1, ENSG00000280354, HLF, ANPEP, ENSG00000251186, ANKRD30B,
ENSG00000215349, EMX2OS, TRIM24, CYTH2, CDH3, NDFIP2-AS1, GPBP1, MYH14, RNA5SP174, SETMAR, ENSG00000231208, DFFA, ENSG00000230997, HSD17B10, UBXN7, CDK5, DNAJC3-DT, VEZT, ENSG00000237757, SELENOS, MLLT3, SYNM, RPS6KC1, USP15, ENSG00000260347,
LCAT, KCNA3, LINC00612, AC068790.3, C3orf18, SIN3A, USP2-AS1, KCNQ1DN, ENSG00000255730, HELZ, ADAM28, MGRN1, ENSG00000233639, MRPL53, ATP6AP2, ENSG00000279673, DNAJC14, ERAP1, RAB3GAP1, TTC6, MIR6846, LINC00200, ENSG00000236278, FDFT1, ENSG00000229816,
ENSG00000258704, TAOK3, CPPED1, ATP5PB, MAT2A, CES2, ENSG00000279444, EXT1, ZNF829, ZNF250, ZNF433, ENSG00000266086, AL583722.1, USP29, UBL7-DT, ST8SIA4, ACADSB, ARL8B, TPM4, MMP2, AC243829.1, CEP70, SETDB1, EI24P1, ENSG00000280407,
PLEKHA4, DYRK1A, NFATC4, ENSG00000271333, OAT, CDK5R1, AC103739.1, WDR5B-DT, COL4A1, IL27RA, CYTH4, TZMP1, MTMR4, HCFC1, AL807740.1, RCHY1, ENSG00000261072, LTBP2, PLXNA3, ZNF484, ATP1A1, OSTC, PLEKHG2, AC018653.1, PRKCB,
AC051619.6, LARP4B-DT, FGF14-IT1, ENTPD4, AL133387.1, EID2, PROB1, WASHC2FP, DNAJB5-DT, KIF27, TMED7, IL2RG, HACD4, ENSG00000217416, DAB2IP, ZNF639, RSPO3, AC002470.1, OR10Q2P, EEF1AKMT3, ENSG00000271618, STX3, PNKD, GPC3, AC130343.2,
MAML3, BTG4, HIVEP3, CCDC38, LRRC28, FSCN2, ZNF90, MSANTD2P1, ENSG00000226205, ST6GAL1, ENSG00000202360, MIR378A, ENSG00000118976, LINC01682, RPRM, BIN2, RGS22, TRIM2, MIR4453HG, ENSG00000276302, SNX13, SNRK, FDXR, ZBTB44, AP1G1,
TRIM27, ZNF195, ANKRD37, ENSG00000250644, WASL, STPG1, LINC00158, TMEM198, LOC105370792, AL590822.1, TTLL7, AC051619.8, ENSG00000257767, RPS8P7, SOFU1, UNC5A, Z69720.1, ACAA2, LPGAT1, ENSG00000270726, SMIM14-DT, RALY, EPS15L1, KDELR3, SLC35F5,
MRPS2, ASTL, ACOX1, ENSG00000223475, CIB1, ENSG00000227508, CBX8, FRG1FP, ENSG00000257341, ZNF805, ZFAND1, ENSG00000251516, ENSG00000240002, LOC124902568, LOC107985020, ZNF281, ENSG00000231743, OTULINL, XKR8, PHETA2, TMSB4Y, COX6B1, PIP5KL1, GPT, ENSG00000224669,
BRSK2, ADAM12, SHISA6, ENSG00000237042, ENSG00000197744, LINC01907, RTKN, GPR20, PCDH7, MSX1, MIR933, VAMP8, ENSG00000224540, ENSG00000235351, YTHDC1, ENSG00000128692, TMEM217, RHBG, ENSG00000271181, ZNRF3-AS1, UBE2Z, LHX2, FOXO3B, MIB2, LINC02901,
TEX13C, ENSG00000279469, TNPO3, ZBED8, NPTX2, SUFU, DPP3, ELFN2, FAAP24, PHRF1, CIBAR2, B4GALT5, GMPR, SV2C, ROR1, ENSG00000232161, STK33, ENSG00000227864, ZCCHC24, ENSG00000227288, ENSG00000277119, SNRNP25, RPS29, BRD4, LMBR1,
RPRD2, ATP2A1, ZMYM5, SEPTIN7P11, TINF2, AP000944.1, ENSG00000242147, AL731577.2, ENSG00000259132, GRAMD2B, SYNJ2, BAG3, RPS2P29, TRPS1-AS1, TIGD6, AC134312.1, OR1AB1P, RRAGA, CEP95, AC009812.3, KLHL5, ENSG00000188086, PRDM6-AS1, AL928654.2, EPHX3,
ITPRID1, ATG16L1, SLC2A9-AS1, MIR124-3, ENSG00000234678, GCH1, PHETA1, TNFAIP2, SHQ1, H2BC3, SPATA20, SLAIN1, KLHL22, ENSG00000258457, BCL6B, AC138230.1, ENSG00000228236, MIR4743, DOCK3, DRGX, CD6, DIPK1C, TRBV27, EMC8, UGGT2,
PLOD2, LOC105371762, HYDIN, STK35, SECISBP2L, ENSG00000281548, AL353801.3, RPE, STX16-NPEPL1, KIF26B, MOV10L1, DMAC2, LMX1B, TCN2, EOGT, B3GALT6, WFS1, PRKAR2A-AS1, CCDC85A, AP000808.1, FBLN2, BUB3, MARCHF10, AL449266.1, ZNF708,
FKBP10, RFT1, HNRNPA2B1, NAP1L1, SLC25A20, LINC00937, FKBP1B, ENSG00000230865, ENSG00000224412, TRBJ1-5, ORAI2, RNU4-73P, DMTF1-AS1, RHBDD3, STX8, ANXA13, ENSG00000212769, TRNP1, LTA, KRT85, PITPNM2-AS1, SLC25A29, S100A1, AIFM3, SMARCA1,
FOXI3, GNL2, DDX20, EFCAB10, ENSG00000258960, MAP2, SAXO1, BET1, MSI1, ALG1L10P, ARMCX4, ARL6IP4, ENSG00000279446, SLC2A8, SPART, WDFY1, AC087741.1, FAM181A-AS1, HOATZ, USP2, RAD52, ENSG00000231566, PPP1R26P1, CSNK1A1L, AL121992.2,
GPATCH1, C19orf47, LINC03235, FAAP20, DSCR9, PTPN14, ARMCX1, NANOS1, AC084809.1, KDM3A, DDX4, C12orf76, NOL4L, ENSG00000223503, TMEM11, CLPSL1, OAF, ADAMTS7P3, PLS1, AVPI1, PGM3, AC100793.2, PROSER2, POLG, LOC100288097,
IL1A, EXD1, SYNPO2, DOCK8, C22orf23, FAM157A, TMED1, ETV5, LIAS, ENSG00000240652, HIPK2, FAM135A-AS1, AL160291.1, ENSG00000270475, SF3A1, CCNT2, LGALS9C, GLT8D2, FBXO16, ENSG00000231188, VAC14, SLC1A2-AS2, ASCC2, AP002768.1, ENSG00000230104,
CEP85L, KRT10-AS1, HOXB7, ZNF628, PAPOLA, CHURC1, ENSG00000247699, MEIS1, ENSG00000273763, HLCS-AS1, ENSG00000269151, MICAL3, AMIGO2, VIPR1, MLF1, LDLRAD4-AS3, ARMH4, MYL12-AS1, ENSG00000141028, NEK2, NCF2, LINC02171, TRAJ59, KRTCAP3, RMDN3,
LINC01671, RRM2P2, ENSG00000237398, CFAP44, MYO5B, AC044802.2, ZBTB18, MIR616, ENSG00000225975, BST1, ODF2, STAMBPL1, PTPRG-AS1, CCDC124, QKI, PPM1K-DT, MTLN, RBM10, SLC12A2-DT, CLCN6, CPEB3, JKAMP, GFRA1, AC009656.1, TCERG1,
HNRNPH2, MIR499A, ENSG00000235944, TMEM158, TIGD7, ENSG00000214455, MORN2, TMEM144, ENSG00000253603, CNTLN, ENSG00000223546, ENSG00000269054, PRSS51, RNF168, ENSG00000258048, AL451007.2, ENSG00000283176, ENSG00000266969, ENSG00000214265, MX2, ATP1A1-AS1, EIF1, ENSG00000278934, EFCAB12, CDCA3,
GPR141BP, RAX2, DIP2B, COQ8A, ZNHIT6, CREG1, ANXA1, SNHG11, WBP11, RPS9, ENSG00000228044, NKILA, ENSG00000279905, PODXL, L1CAM, KRTAP12-3, AL138966.2, RFWD3, ENSG00000242073, SMIM1, ENSG00000274396, SH3TC2, ALG12, ENSG00000259251, GREB1,
UPK1B, PTPRZ1, SNX19, UGGT1, ENSG00000261067, FAHD2B, ENSG00000260992, AC116036.2, COL9A2, SEPHS1P6, C6orf62, ENSG00000175730, GIPR, ASB7, ENSG00000248767, CHCHD4, NID2, DYRK1B, PYM1, CCDC110, ENSG00000283253, ENSG00000256913, SEC31B, SAV1, DNAJB6P1,
C2orf42, ENSG00000228782, IRF8, TBC1D25, FLJ40288, TMEM167B, PRPF18, NIFKP5, TMUB2, AC022182.2, RPAP2, CLEC4G, KRT18P3, ZNF608, B4GALT3, ENSG00000260411, SULT1A1, CD320, NRSN2-AS1, MIR3939, MIR6821, CEP162, DAB1, ADGRG5, LOC105371899,
NOG, PCSK7, LOC100419293, PHYH, ZDHHC23, SDHC, PFKM, MIR4734, GLYATL1-AS1, FAT4, SLC25A44, TNFRSF10B, RNU6-741P, RPL39L, DMRTB1, TAF5LP1, PLPP3, SEPTIN9, CFAP43, DDX60L, CCDC92, MIR5588, PTF1A, FAIM2, ATG4A,
AC084125.3, TPI1, ADCK5, CFAP97, PSPC1, TOP2A, RASA3, NNAT, AC004522.3, AL512625.2, PDHA1, GP1BB, ENO1-AS1, GOT1-DT, ENSG00000249359, SRF, DLGAP1, CHD3, ENSG00000270808, PTMS, ENSG00000279865, FTHL17, EVI5L, SLC35A2, AC084036.1,
ENSG00000283257, CLDN5, CKAP2, AL137060.3, ENSG00000271857, HS6ST3, SUV39H1, CYB561D1, CBX2, ZNF652, LOC100289206, TOMM20L, GUSB, DOK2, CCDC30, CCR1, ENSG00000180610, GABRQ, FAM87B, TASL, ENSG00000255136, ENSG00000231655, SLC12A6, AC024267.6, FBXO10,
ZNF420, KRT8P37, PNRC2, FBXL19, MIR3928, LRRC4C, ENSG00000218868, ENSG00000270705, ENSG00000247570, ENSG00000184617, VLDLR-AS1, GPR79P, FN3K, NKX6-1, ENSG00000256167, ENSG00000175779, CPOX, GTF3C4, EXOC3L1, ENSG00000244513, CACNA2D3, UBASH3B, TIFA, ANAPC4, METTL25,
SLC25A14, URAHP, ENSG00000232455, LOC100128833, LRRC77P, CYP2R1, ENSG00000279340, MIR124-2, LINC01233, PTOV1-AS1, ENSG00000235888, SIX3, DAGLB, RDUR, ASCL2, FOXP4, DOC2B, ENSG00000234772, ENSG00000226239, TMEM260, MLXIP, SUN1, KCNJ5-AS1, BBLNP1, ENSG00000237073,
ENSG00000241385, ZPLD2P, NFASC, MIR4435-2HG, ENSG00000249157, CRAT, TAS2R9, SGK3, HAS2-AS1, TMPRSS4, RPS6KL1, ENSG00000236008, ENSG00000234062, AC108488.1, KIF21A, MIR4757, SLC13A4, AC012306.2, FBXW4, RPS4X, UBXN11, MICOS10-DT, CEP112, COL18A1-AS2, AL365330.1,
FGD2, ENSG00000259788, TUBB4A, RFX7, MKLN1-AS, MIR661, TMED4, DAPK1, GPRC5D-AS1, SLC2A4, UCN2, ANKRD35, BNC2-AS1, ENSG00000257488, ACTR3C, ENSG00000260861, GNG10, GREB1L, ENSG00000230258, PHB1, OLA1, ENSG00000269388, IL3RA, RPL4, SP6,
AC068993.2, TMEM168, PCYOX1L, MIR760, RN7SL304P, AJAP1, DLG1-AS1, NDUFAF6, ERMP1, IL40, UBA5, ENSG00000233028, NUDT21, ENSG00000272762, ENSG00000236440, PUF60, ENSG00000261416, FPR3, GLIPR2, CASD1, USP1, ENSG00000253697, POLR2D, COL4A2-AS2, ENSG00000251279,
ELF1, SUPT20H, RBM22, GALR2, C1D, ENSG00000278872, DNAJC24, MIR6790, THAP9, CCDC9B, AC125494.1, ITGB2-AS1, ENSG00000181227, ZNF230-DT, ENSG00000225681, COQ3, NQO2-AS1, TEX53, ME1, ZNF341, TNFRSF4, RAG2, ENSG00000268088, TOLLIP, PRRC2C,
LINS1, RPL37P6, ENSG00000227775, ZNF578, AC005342.1, AL355490.2, CTAGE12P, MXRA8, HMGN4, HAAO, TXNL4A, FRMD4A, LINC02482, BATF, GPHRA, NRBP2, HDIP1, LPP-AS2, GGT5, NAMPT-AS1, ATP8B5P, LOC101929538, GRID2, CYP4F8, ENSG00000231909,
LINC02614, MRPS25, PCDHGC3, ENSG00000255909, ENSG00000258404, SPIDR, ENSG00000215353, AC087289.2, ENSG00000260404, BCAT1, TMEM145, SPG21, NUP98, ENSG00000232789, LOC100288590, ACCS, CDK12, LINC00921, ZMAT3, BCCIP, PTGES3L-AARSD1, ENSG00000159239, TNRC6B, AL157871.6, CATSPER1,
DTNB, THRSP, SWI5, LINC01145, RNF223, C1orf105, PDIA3, LINC02688, ZC3H6, IFI27L2, TRMT11, FBXL14, RNPC3-DT, AL133230.1, AL355075.3, ENSG00000266445, GNA14, RAB42, AC099524.1, FBF1, ENSG00000228799, POLR1H, NR3C1, CECR3, AC011498.3,
KAT2A, ZNF394, PEX39, CNGA4, WDR89, PRR9, AC243960.3, AL139130.1, AL132801.1, CTSG, ENSG00000259687, AP001496.1, MFSD8, LINC02280, ASAP2, TAGAP-AS1, PTGFRN, ARVCF, AL161669.3, AC022201.2, Z97652.1, ENSG00000255883, RSPH9, AJ011931.1, ENSG00000248986,
PGF, ENSG00000273004, ENSG00000259375, CHCHD10, NATD1, PACRGL, RPL12P26, MBNL1, LINC01923, LINC02944, ENSG00000277469, ENSG00000235663, SPRTN, NOL6, SLC45A2, GRINA, ZNF597, SNORD59A, ITGB2, TCHP, CCDC28A-AS1, TEX10, ARHGAP11A, NETO2, MACF1,
ENSG00000260113, PTDSS1, MAGOH, ZNF77, RASL11A, MYOZ3, PWWP2A, IL15, UBE2V1, LINC00339, HOXC-AS2, MRPL34, NGDN, YEATS2, MIPEP, TCF7L1, SACK1D, BCAT2, SLC34A2, DNAJC8, SAP130, AL590714.1, ERICH1, RRAGC, HOXA11-AS,
LIPE, NRXN1, DDX19B, ZNF611, NSMAF, PLCD1, GPC4, PCDHA2, EPHB6, HIPK3, CCNE2, LOC105372253, ENSG00000258467, ENSG00000228242, WDR1, DDX56, AC078852.2, AC006450.2, DRC8, ADORA2B, MRAS, SH3BGRL2, MAP2K1, TXNL4B, ZNF638,
TMEM68, SSRP1, PDE6B, TMED10, CEP57L1, MEN1, LINC02891, ENSG00000271918, ZNF542P, KCNAB3, STXBP2, LOC124902824, HMGB1, ST6GALNAC6, ZNF726, ENSG00000231744, ATP6V1B2, LINC01397, AMH, LOC101927769, MFGE8, ENSG00000280040, MIR3180-5, RSPO4, ECH1,
PAXBP1-AS1, RNU6-647P, PPP1R3E, BAG5, SLC2A13, PTPRN2, IL1R1, SH3BGRL3, RPL18, MIR181A2HG, AC005736.2, BDNF-AS, LINC02583, EIF4ENIF1, LINC00886, PIP4P1, ADAMTSL4, SOX11, LINC02028, AC120024.1, LINC02054, ENSG00000265982, RNF122, SLA, AL365436.2,
AC008852.1, ENSG00000272694, ENSG00000263709, RAE1, KCNAB2, MANBA, AC008763.1, TOMM40, DDX23, RNA5SP237, PRELID3BP5, AMHR2, MIR433, SLC4A4, AC124283.3, SENP7, CCNB1IP1, TNRC6A, LINC01639, FKBP9, ETS1, TMEM134, MS4A19P, GALNT9, ENSG00000227036,
ENSG00000224786, RNA5SP206, GADL1, MIR3186, KCP, ZBTB3, ENSG00000213386, ENSG00000244286, B4GALT6, AC023389.1, AC006538.1, ENSG00000254106, PLIN2, LINC01356, ARHGEF18, SMURF1, RNASEH1, ENSG00000226912, FER1L6-AS1, TDRD9, UBALD1, LINC01163, MPHOSPH8, AMER3, PIKFYVE,
ANGPT1, SLC5A3, MPIG6B, Vault-3, ENSG00000233509, DPF1, PLIN3, LINC01121, ANKK1, ENSG00000276521, ENSG00000220884, ENSG00000268790, ENSG00000278630, ENSG00000271048, ENSG00000230914, INTS3, YEATS4, AC090260.1, AC025810.1, PAX4, PDIA4, SPTY2D1, ENSG00000276494, RBM38, PYROXD1,
GCSIR, ENSG00000237126, AGPS, ENSG00000223831, ENSG00000238257, RPL17P41, MAML1, MAP3K4-AS1, IRF1, CNTN2, ERBB3, FITM2, ALDH1L1-AS1, TUBGCP6, RNU6-752P, IL17REL, IGHD7-27, KEAP1, GRAMD1B, G6PD, SERPINB5, POLRMTP1, MIR3143, ELANE, HDDC2,
AC010336.6, ADGRL3, ENSG00000235237, ENSG00000260774, DDHD2, SCRN3, PRUNE1, MRPS12, URM1, ARPC3, ENSG00000277427, ENSG00000233708, ZBTB24, NAA50P2, ENSG00000268282, NUDT7, LINC02899, AC144836.1, SEMA4C, MIR181D, SALL4P5, ENSG00000228015, PEX5L, NAALADL1, SDC2,
U2AF2, ENSG00000235371, METTL25B, AC008878.3, RNPEPL1, ABL1, GPRIN3, MAPRE3, LOC124905013, P2RY6, TUT7, STEAP2-AS1, BAZ2B, IFT140, AC022007.1, PSMA8, Z97653.1, KIF18A, STX5, ENSG00000235988, RPA1, PRRX2-AS1, IDNK, APC, CEP295,
CFAP298-TCP10L, SAAL1, MBD3L1, RAB6C, ARHGAP31-AS1, KCNA1, ANKS3, MAGOH-DT, SF3A3, AC078846.1, LGALS12, CIRBP, SMYD3, RALGPS2, ZNF622, PRDM8, SOD1, CISTR, CEP192, TMA7, CSTF3-DT, SLC66A1, EOLA2-DT, ALOX12, CAMKV,
SPDL1, ACADS, WTAP, AMD1, ENSG00000236107, AL691482.3, CLN6, RGP1, DKKL1, GML, ENSG00000180105, EFCAB7, NSMCE2, OR2J3, TGM5, ZFP1, ACSS2, PKHD1L1, OVOS2P, AC211476.2, ANKRD46, OXCT2P1, PARP2, JPH4, AL161645.1,
AC007620.2, CTHRC1, ABHD14A, SNHG1, NGRN, EPS8, COX6CP13, ZNF346, MAGEF1, ZNF691-DT, LOC105375743, UBR5, AC003991.1, DNPEP-AS1, PET117, ENSG00000225063, SMIM10, PTPRU, THTPA, GSR, NFKBIE, FBLL1, RNF34, METTL4, AL121578.3,
RIPPLY3, AL442067.1, LINC02458, LINC01254, GRM8, CFL2, FKBP1C, BCAR1, ACVR2A, RABEP2, ENSG00000250600, COX7A2L, POC1A, NT5C1A, ENSG00000281584, NR2C2AP, ABAT, ENSG00000246560, FBXL9P, MIR1180, FBLN7, TIMP2, WNT7A, RBM33, CLMP,
PPP2R1A, ADAM15, KIF1B, WWOX, RPS12, MSH5-SAPCD1, MPI, AL138762.1, NDUFV1-DT, TRPT1, IL6ST, SSTR5-AS1, ENSG00000239539, ENSG00000254979, CSGALNACT1, ENSG00000233806, CABCOCO1, MED31, GPD2, RBCK1, DENND6A-DT, CASC18, TMEM14A, AIDA, ENSG00000250966,
MESTIT1, GUCY2D, COPS3, ENSG00000238225, ENSG00000272693, NADK2, ENSG00000244300, CTBP1, VPS13A, CEP152, METTL26, RBPJ, ENSG00000265690, LPIN2, XPNPEP1, ENSG00000259374, SLC37A2, ENSG00000275381, MMAB, AC008641.1, LINC01271, MBD6, ENSG00000257135, AL355306.2, MIR6779,
CITED1, NR1I3, LINC01201, MAPT-IT1, PGBD1, CRB3P1, PARP3, CDC20-DT, SPATA24, RARRES2P5, FEZF1-AS1, KIF15, SRSF2, REPIN1-AS1, INPP5K, COL5A3, CHRNA2, DPM2, TM9SF4, S1PR2, EPIC1, AC006013.1, RAB22A, MSRB3, ELAC1,
CCNT1, IFNAR2-IL10RB, DCAF15, ZMYND19, MIR526B, C2CD5, PBLD, SNX27, TAF6, INTS9, AC008555.3, DENND5A, PNPLA8, ISG20L2, ACAT1, CMTR2, ENSG00000270257, PLBD1-AS1, ARPC2, NIPSNAP3A, PPP4R3A, ANXA4, CELF2-AS1, USP12, IP6K1,
MT-TG, CPA1, AC015917.2, THOC7, VIPR2, SLC46A1, PSMC6, ENSG00000251670, AL445248.1, AC063977.6, PLEKHA5, ZNF567, GABRB2, LINC01300, MTPAP, MACROD1, YWHAB, ENSG00000231513, ENSG00000272801, PDXP-DT, GNG5B, GOPC, PDZPH1P, SSU72, APRT,
AC139530.1, LOC101929698, ATXN7L3, ZNF383, ENSG00000224486, TMEM94, C12orf60, AP1AR, CFAP210, IFNAR2, RNU6-22P, ZNF219, ARPC5, SRSF4, LOC105377134, CDC14B, EBLN3P, ENSG00000228175, SNRPE, ENSG00000255376, AC108868.2, RPS2P10, PRPF40A, HAUS1, S100Z,
PALLD, ENSG00000279229, TNNC2, ATP5MGP3, UQCC1, GNAO1-DT, AC011933.2, KGD4, HDHD5, SMIM10L2B, ENSG00000256615, KRT17, GHSR, ENSG00000257477, AL359237.1, TMEM176B, MAP2K5-DT, ENSG00000280138, ENSG00000276718, ZBTB21, BORCS8, GSTA4, CBLL1, LOC105373974, ENSG00000272459,
PRCC, GLIPR1L1, DIAPH2, RERG, COLQ, MAPK6-DT, NCAM1, LARP1B, ENSG00000241946, PRRT4, ENSG00000228274, NEU4, RBPMS2, STOML1, ENSG00000265794, GH1, ULK2, GBX2, ZNF547, MRPL38, ZNF436-AS1, RNU6-592P, ENSG00000224411, TMEM132D, MAN1C1,
GPNMB, RBMS3, ENSG00000268361, ASGR1, NOC4L, ENSG00000250264, CD68, ENSG00000235514, ATG10, ENSG00000176933, LINC01864, TMEM132E-DT, HGFAC, ENSG00000265907, ENSG00000213201, GDAP1L1, SART1, VEGFC, AOX1, FBXL15, ATP13A3, ZDHHC13, ROBO3, DMRT2, TRIP13,
LOC124904965, EPHB2, ENSG00000232059, BCL7B, IL12A, GPR61, CBX3P2, RAB7B, EMC2, CAPN1, WARS2-AS1, PRKDC, MBTPS2, CYBC1, ENSG00000272931, TRIM58, ZNF282, MCU, AARS1, SNORA51, FOXN3-AS1, LYRM4, ATL3, GDPD3, DOCK6,
EFCC1, CRYM, ENSG00000172974, SNORD56, NOL4, INO80, OARD1, ZNF768, UBAC2-AS1, DDAH2, ENSG00000259581, HSBP1, MIR100HG, ZNF516-AS1, LENG8, YES1, ENSG00000213277, PGAP4, ENSG00000224142, XKR4, ENSG00000279539, H2BC17, UGCG, RNF19B, HTR5A,
SCAMP1, ENSG00000232185, TCF12, ENSG00000260526, ETV7, ENO2, PRSS16, MAN1A1, SAXO3, RACGAP1, CHST6, LINC02288, MTCP1, AL122023.1, CHST7, SOCS6, ZFP69, GYPC, TRAM1L1, SH3BP5, AC099508.1, SPON1, WDR74, IKBIP, PGLYRP1,
FH, LOC730098, AC010223.1, CD27-AS1, NPAS1, DUX4L18, FBXO2, DNASE1L3, MAU2, ENSG00000213697, ENSG00000236869, LGI3, DPY19L4, ETFA, AL358473.1, ENSG00000249129, MFSD1, ESAM, WASF3, MAP3K7CL, PPM1N, PSKH2, VMA21, MIR4795, AC023403.1,
NCDN, ZFYVE16, SLC71A2, EIF4B, NGFR, FLT3, LOC100506235, RPPH1, RBM12B, YY1, DDO, ENSG00000229672, GCSHP2, ENSG00000273571, COLGALT1, MKKS, LINC02622, LINC03052, MIR5684, RHOBTB1, MCEMP1, RN7SL403P, P4HA3, REEP3, LINC01116,
NUDT15, ENSG00000254027, MEIOB, SLC35B1, SERPINF1, LINC02608, PTK7, ENSG00000278013, ENSG00000233313, LHX1-DT, PMM1, ARHGAP20, NFKBIL1, ASS1P10, KSR1, ESM1, ENSG00000237082, SLC47A1, CAND1, ENSG00000257800, HSPB8, NFE2L3, MIR652, ENSG00000234534, GOLGA3,
TRAPPC3, MIR1297, MBTPS1, NEK4, PIH1D2, ABALON, ZFYVE26, SWAP70, BKGD, ANKRD40, FADS2, MIR638, ENSG00000259467, TRERF1, ENSG00000215477, MVP, MRPL46, AL357127.1, SNX15, Z98742.1, AL133342.1, TRMT2A, MPP1, HEATR5A-DT, FAHD1,
ENSG00000215447, SYNGR3, UQCC2, NOL4L-DT, IWS1, AP4E1, RPL13P12, TMEM11-DT, GEMIN6, SRCAP, RBMXL2, SLC6A2, SEMA3C, WDR43, BX322234.2, ZNF451, LNX1, MND1, PPP4R3B-DT, NOL9, MTRES1, UPRT, ZNF786, AC053503.5, CLOCK,
PMVK, GDF2, PALM2, STX18-AS1, DGKD, SKA1, SMAGP, TRBV14, TMEM234, FAM229A, DDX11-AS1, GFAP, ZNF790-AS1, CST9, ADRA2C, RNA5SP85, RANBP6, SERTAD4, ENSG00000228323, SPARC, OGFRL1, RPGRIP1L, MINDY4, ARHGEF2-AS2, RICTOR,
ABCC6, SLC1A3, HMGN2P22, PDE4B, MIR3146, MPPE1, ADARB2-AS1, RUFY4, DYNLT2, ENSG00000232208, PSMB11, EIF5A2, EIF3A, ENSG00000267426, SAFB, MAP3K20-AS1, ENSG00000182621, WASF2, TRIM32, TPH2, ENSG00000223745, OR5AO1P, MAFB, ENSG00000218890, ENSG00000269383,
DUSP9, ENSG00000254699, LINC01647, CYB5A, TPGS1, BCL2L11, IRAG1, RTL5, LINC00868, GPR158-AS1, DCAF8, MIR1915HG, LRRC24, PTOV1P1, HNF4A-AS1, CLEC12A, FAM168B, AGAP6, TNFRSF14, ZNF668, CGB2, RNVU1-6, ARHGAP24, KCTD17, ENSG00000231793,
TNNT3, ZNF850-DT, ANGPTL6, ADAMTS13, CBR4, RNF39, ZZZ3, PKDREJ, IDO1, ZNF225, PHLDA1, ATP6V1FP2, CYTL1, KLHL8, PABIR2, ENSG00000273341, DAP, DHX29, DLX3, DGCR2, MAMSTR, IFNL4, PGM2, MCCC2, CD3D,
SLC26A2, CADM1, OOEP, TUBA3FP, SHFL, AC103952.1, CNOT1, WNT16, SHMT1, ENSG00000248394, SLC25A53, LOC124900452, MTMR1, DYNLT5, CARD8, ENPP1, LINC03125, EFCAB8, AGPAT2, CSNK1G2, MANEA-DT, NFE2L1-DT, FAU, HCN2, ZNF655
